Phenotype: increased RNA catabolic process during nitrogen starvation
Species: Schizosaccharomyces pombe
Database: PomBase single-locus phenotype annotations
Description: A cellular process phenotype in which the occurrence of an RNA catabolic process is increased when the cell is subject to nitrogen starvation.
Identifier: FYPO:0005892
Synonyms: increased RNA breakdown during nitrogen starvation; increased RNA catabolic process during nitrogen depletion; increased RNA catabolism during nitrogen starvation; increased RNA degradation during nitrogen starvation
Parent terms: is a increased RNA catabolic process

Genes whose perturbation gives this phenotype (1):
- pka1 (cAMP-dependent protein kinase catalytic subunit Pka1): pka1delta (deletion, Other) PMID:11872168
